Set: Takayasu's arteritis
Species: Homo sapiens
Database: Enrichr library Jensen DISEASES
Set type: genes associated with a disease
Resource: http://diseases.jensenlab.org/

Genes (17):
CCDC158, CDK9, CRP, HLA-B, IL6, LILRA6, LILRB3, MICA, NRBP1, PCDHA11, PRTN3, PSG8, RIPPLY2, RPS9, SMUG1, SRSF6, TNF
